Disease: Neuralgia, Stump
Species: Homo sapiens
Database: DisGeNET, all sources
UMLS: C0234249
Class: Disease or Syndrome

Score 0.3 or more (16):
AGER, CACNA2D1, CYP17A1, GFRA1, GRM5, HMGB1, HTR2C, NTRK1, OPRM1, PRKG1, SCN9A, SCN10A, TAC1, TNF, CXCR4, GAL
